Gene set: UOK101
Species: Homo sapiens
Database: Harmonizome dataset Achilles Cell Line Gene Essentiality Profiles
Description: cell line derived from kidney (Cancer Cell Line Encyclopedia)
Set type: cell line
Association: gene-cell line associations by sensitivity of cell line to gene knockdown
Measurement: relative cell proliferation

Increased fitness (400):
LYZL1, CASP14, GPX6, SLC30A9, TRIR, PMF1, DPF2, SGPP2, EFNA2, SPTLC1, KISS1R, INHBB, ZFP37, ATP2A2, SLC34A3, RXRB, ERG, CYC1, KRT28, BRMS1, FOXE3, CTSE, SRGAP2, CYP2W1, WDR18,
PGP, BPNT2, UBB, CCDC71, VILL, RPS3, LUC7L, KRT12, RSPH1, BRD4, ACTR3B, CCL14, IL4, FOXD4L4, LRP6, KCNG4, SRSF3, PRPF18, PCDHA11, NHLH2, ACSL6, FOXD4L5, HIC1, S100B, ACSL4,
TAS2R50, CLK2P1, CTSD, RPS15, RASSF3, RHOG, RPS11, GRSF1, S100A3, DMRT1, AOC3, WARS1, CTU1, PPP4R1, ZNF500, ELOB, PTPA, PSMC4, RYK, CST2, EIF5B, MORC1, GNAT1, KIR3DX1, CRNN,
PRRG4, RFX2, SOD1, PRKAA1, GJA9-MYCBP, AQP12A, RUVBL2, ZNF227, TMLHE, BCL2L10, PCDHGA5, PTGS1, GNG7, NAAA, QRFPR, CHRM4, ZP3, NRP2, SLC39A13, SLC7A2, MAPK4, GTF2IRD1, RPS17, ADAR, SYT11,
PSMD11, MEX3D, CSNK1E, LZIC, PSMA2, CD99, H2AC17, H3-5, AKT1, TP53BP1, METRN, USP10, SEMA5A, BMPR2, DDB1, IRGC, POLA1, KIF17, ARID1A, ABL1, POLG2, SERHL2, MRPS28, MMP26, RARB,
FOXK2, HSPE1-MOB4, SLA2, BHLHE22, MRPL12, GPR119, RPS15A, EMX2, HOXA4, ACTR6, ACRBP, HNF1A, DDX41, INMT, SEC24B, ATCAY, NEDD8, FOXD3, CD151, ANTXR2, EFTUD2, GRAP2, EIF4A3, PLSCR3, SRI,
XAB2, EIF3F, PRPF19, UBQLN1, MINK1, S100A4, PPP2R3B, RGN, FOXC1, RPS27A, PRMT1, MED14, KAT6A, RPA3, PMF1-BGLAP, NRG1, CALB1, RABEP1, RET, ULBP3, PNPLA5, PMVK, EAF2, B3GNT2, GALR2,
CLK2, MGP, ADAT3, DUSP18, RANBP1, PREPL, CXCL6, KRT17, RAB15, PTPRC, AZIN1, GAMT, LOC647208, S100A6, DPYD, RHOV, WNT10B, RPS8, IFI30, NDUFA1, OGDH, CD163, ADGRE2, CCKBR, RPS14,
EIF3I, RAX, TRRAP, FOXB1, SLC30A7, DOP1A, DRAP1, SNRPC, DDX18, CYP51A1, MED9, ACLY, OTUD7B, PABPC1, SPCS2, PPIL4, RYR2, SUPT5H, CYP21A2, H4C5, GRIN2B, HECTD1, TAF10, C19orf48P, NDST3,
RPL31, CTCF, CDA, ELL, UQCRC1, KCNE4, TP53RK, KNDC1, IL13, SLC22A9, IRF9, FCRLA, HPD, HNRNPK, FOSL2, ARIH1, SEMA7A, CPNE3, PPM1G, RPS18, NFKBIA, OR13A1, ILF3, SP5, PTS,
PPM1A, BAAT, ATP1A1, LBX1, HK3, RNF34, EMSY, PTGER3, KIR2DL4, POLR2I, IK, ELMO2, CPLANE2, PSMD3, SRSF7, PSMD12, NUCB1, EEF2, TAF11, GSK3A, NAPEPLD, EPS8, AHCYL1, ARHGAP1, PRICKLE4,
H2AC15, NRIP3, RPL5, PSMD2, ARID1B, ADAM28, ZNF454, PPID, PRKAR1A, D2HGDH, KAT5, ZBTB33, CAB39, LEP, SRCAP, ARHGEF15, PLPP2, ZNF555, ANXA7, SLC35A4, DLD, NDUFB10, BTAF1, SLC36A1, SLC35E4,
REXO2, LOC100508408, GSC, FECH, NCOA3, PSMA7, IL2RB, LANCL2, IGBP1, APOM, TAF3, SF3A1, CBR1, ADPRHL1, GSDME, SLC25A20, TAF8, PRSS2, SYT3, ZCCHC9, SERPINA6, GAPDHS, SF3B4, SLC10A5, C17orf75,
CHRNA3, BMPR1A, SLC22A13, RNMT, JUP, MAD2L1, CELA2B, NR2F6, G3BP1, HLA-E, TSPO, PLPPR2, AKR1A1, RPP40, RGS19, MED20, CHID1, SLC35B4, UBE2I, PCDHA2, DNAJB12, KCNJ15, TCEA3, PPP1R12B, SHC4,
ARG2, SCGB1A1, PTGFR, UBR5, CDK9, RPL6, HCFC2, ABCB9, TSG101, ESRRA, IL17RC, NUP153, MFSD11, POLR2F, HSPA9, PCDHB4, PARP1, UVRAG, GPX5, SGK1, CYB561, PSMA3, DHX16, IMMP2L, FZD9,
SLC16A8, CWC15, CALML4, GPN3, IDH3G, PPFIA1, TRIM45, UBQLN4, HOXA6, ARHGAP29, PURA, KRTAP23-1, ENC1, MUL1, SLC6A16, WFDC5, PPP6C, ADRA2A, KLHL4, VPS13D, SLC16A14, ADSL, HTR6, DHX38, ALG12

Decreased fitness (358):
PRB4, ARSL, RCN1, PRDM11, CNGA2, TUBB2A, ZNF680, BMP15, INSR, PLAU, MMP21, SGPP1, SLC22A12, SV2B, ITGA7, CERT1, SULT1A1, TNFSF13B, RGR, OSR1, PPT2, AGA, CD274, RNF7, ATP1B1,
ERI1, STON1, INKA2, INSRR, SOCS4, TGFBR3, USP30, ZNF347, M6PR, GTF3C1, ADCY3, SLC6A8, SBK1, ZNF595, BRF2, ABO, NRGN, TNFRSF13C, POLB, RMC1, TBX5, ZMAT2, ZNF681, IGF1, SYNRG,
GLS2, OR4D1, OR8A1, UBXN6, SHBG, KCNH7, HLA-DPA1, CNDP2, QSOX1, RGS1, PI4KB, SAG, PAPOLG, TESK2, PDE1A, ASRGL1, C5AR1, LOC652119, GPR141, CHD6, ZNF37A, MED17, DCP1B, PPFIA2, SPTBN4,
SMS, ENAM, FPR3, PLA2G4C, H2AZ1, ZNF611, ADAMTS9, ZSCAN10, CDKL1, CAPN9, SMARCA1, H2AB2, HDAC10, SLC18A2, ABCD2, CCNB1IP1, ZIM2, BCORL1, H1-8, CST3, HMSD, BCL2L2, PLEKHG3, POU2AF1, SLC9A2,
ZNF329, IRAG2, APAF1, KCTD8, DLG2, PPP1R16A, NUMB, BACH2, IRX5, GATAD2A, CST11, GUCY1B2, ELP4, GTF2A2, APOA5, HTR7, NUDT9, GUCY2F, FAT4, ZNF333, ITGB3BP, KCTD7, HMOX2, LPAR3, PRSS55,
FOSB, CUL5, GTF3A, RPTOR, GLP1R, ETV6, CLIC2, BRSK2, POM121C, POP1, SLC6A10P, SPINK4, EFHB, NR1H3, FLT1, ARNT, IL2RA, CSF3, RNF138, TECTA, GGTLC1, ZNF835, ZNF696, PLXNB2, PPP4R1L,
DNMT1, EFCAB11, FLNB, USP2, STX1B, ZNF77, ATP6V0D2, TLR6, NCOA4, OR2T5, NRDC, CXCL10, RARRES1, MDH1, ZSCAN4, SIX4, PROC, CTRL, METTL4, ZSCAN20, FFAR3, CNGA3, ST6GALNAC4, TPTE, MSL2,
TBP, B3GNT5, PLCB2, PGF, MAP3K12, POLR2J4, ARHGEF25, RASSF2, HECTD2, SLAMF1, MAPKBP1, H2BC13, USP7, UHRF2, TRIP6, TLR5, RANBP9, RNH1, CDH13, ZNF485, IL1RN, MMP13, SH3TC1, ZNF117, DR1,
TRPC7, GDPD5, ZBTB16, SHOX, CRELD2, POM121, SLC1A7, GCNT2, HAND2, PRPSAP1, TSHZ1, NAALAD2, IL4R, TIMP3, SP4, CPSF2, LOC256374, CHUK, ZNF624, PAK2, EPAS1, MAPKAPK2, UGT1A3, FXYD2, AGBL2,
ADAM17, MLLT1, PAX8, IFNA2, PDS5B, THBS3, NDUFB8, POLL, TPMT, GPX3, SMG6, KCNV1, ADRM1, DPRX, NOP16, BRD1, GNA13, TTLL1, BMP6, HNMT, STS, DHX36, DNA2, HOXC5, MS4A6A,
AGTR1, ZNRF2, GPR15, CALM2, RAF1, ELAC1, UGP2, ST6GALNAC2, GNPTAB, OR1G1, SLC7A10, ROGDI, CASP8, SHOX2, MCM3, TOM1, UBE2A, RNASET2, JAK3, TAMALIN, PAWR, SSTR1, MARCO, CSF3R, AKT3,
ZC3HC1, NR2E1, R3HDM2, ALX4, PPP1R14C, NQO2, TUBGCP3, USP37, OR7E91P, FAM3C, OSR2, ANK3, DCLRE1B, UBL7, PPP1R8, ALDH3B2, APOBEC3H, MEF2C, VIM, LSR, ZNF462, FHIT, IDH2, ZCCHC13, RHBDL1,
PCLO, PTER, LOC286297, ZNF484, SERPINA2, RGS16, CRMP1, GBA1, PTGES3, PRDM4, PSMA8, ALS2CL, TRIM49, ENPP2, WDSUB1, RDH5, ALG6, RAB3A, ZNF322P1, KRTAP10-5, TGFB1I1, SLC10A2, IL31RA, KIR3DS1, DPYS,
PM20D1, TAS1R2, DGKG, PRKCI, DBNL, CDKN1A, RBP5, TGM5, DGKA, TGFB1, PAX4, NCBP3, PPFIA3, TAS2R1, PRKD1, ZNF599, LPGAT1, SLC39A10, CPB2, RBBP6, WFDC11, LAMB3, ZZEF1, SLC12A8, TTF2,
PPP3CB, MBD3, BUB1, ZNF250, BAG4, SUCLG2, AKAP8, CYP8B1
